# autosomal recessive limb-girdle muscular dystrophy type 2T

Organism: Homo sapiens
Source: Alliance of Genome Resources disease annotations
Evidence codes: IAGP association of genotype and phenotype

An autosomal recessive limb-girdle muscular dystrophy that has material basis in homozygous or compound heterozygous mutation in the GMPPB gene encoding the beta subunit of GDP-mannose pyrophosphorylase on chromosome 3p21.

Associated genes (1):
- GMPPB (GDP-mannose pyrophosphorylase B): implicated, IAGP

Identifier: DOID:0110294
Synonyms: LGMD2T; MDDGC14; muscular dystrophy-dystroglycanopathy (limb-girdle) type C14; muscular dystrophy-dystroglycanopathy limb-girdle GMPPB-related; muscular dystrophy limb-girdle type 2T
Parent terms: is a autosomal recessive limb-girdle muscular dystrophy
